Organism: Rattus norvegicus
Source: Gene Ontology annotations
Aspect: cellular component
Evidence codes: IDA direct assay; ISO sequence orthology

Genes annotated directly (2):
- Itga3: part of, IDA PMID:1835909; ISO
- Itgb1: part of, IDA PMID:1835909; ISO

GO term: integrin alpha3-beta1 complex
An integrin complex that comprises one alpha3 subunit and one beta1 subunit.
Identifier: GO:0034667
Synonyms: alpha3-beta1 integrin complex; VLA-3 complex
Parent terms: is a integrin complex
